# CXCR4 chemokine receptor binding

Organism: Macaca mulatta
Source: Gene Ontology annotations
Aspect: molecular function
Evidence codes: IBA biological aspect of ancestor

Binding to a CXCR4 chemokine receptor.

Genes annotated directly (1):
- TFF2 (trefoil factor 2): enables, IBA

Identifier: GO:0031723
Synonyms: stromal cell-derived factor 1 receptor binding
Parent terms: is a CXCR chemokine receptor binding
